molecular function activator activity
Danio rerio, Gene Ontology annotations

A molecular function regulator that activates or increases the activity of its target via non-covalent binding that does not result in covalent modification to the target.

Identifier: GO:0140677
Parent terms: is a molecular function regulator activity
Child terms with annotated genes: ATPase activator activity (8); enzyme activator activity (294); signaling receptor activator activity (249)
Aspect: molecular function
Further genes annotated only to more specific terms: 543
Evidence codes: IEA electronic annotation

Genes annotated directly (1):
- zgc:63863 (zgc:63863): enables, IEA
